steroid 7-alpha-hydroxylase activity
Danio rerio, Gene Ontology annotations

Catalysis of the reaction: a steroid + AH2 + O2 = 7-alpha-hydroxysteroid + H2O.

Identifier: GO:0008387
Parent terms: is a steroid hydroxylase activity; is a oxidoreductase activity, acting on paired donors, with incorporation or reduction of molecular oxygen
Child terms with annotated genes: cholesterol 7-alpha-monooxygenase activity (1); 24S-hydroxycholesterol 7-alpha-hydroxylase activity (1)
Aspect: molecular function
Evidence codes: IEA electronic annotation

Genes annotated directly (1):
- cyp39a1 (cytochrome P450 family 39 subfamily A member 1): enables, IEA

Further genes annotated to more specific terms (1):
cyp7a1
